Relations of Homo sapiens PYY in MSigDB transcription factor motif sets, through Pathway Commons

PYY has its expression controlled by GATA6; MAZ; MEF2A; MYOD1; PAX4; PITX2; RXRB; STAT1; TAL1; TCF3; TCF4; VDR; YY1.